Compound: SR 59230A oxalate
Species: Homo sapiens
Database: Probes & Drugs

Targets (8):
- MTOR (mechanistic target of rapamycin kinase): cellular pActivity 4.7
- MEN1 (menin 1): biochemical pActivity 4.9
- GMNN (geminin DNA replication inhibitor): biochemical pActivity 4.6
- LMNA (lamin A/C): biochemical pActivity 4.8
- FTL (ferritin light chain): biochemical pActivity 4.55
- KMT2A (lysine methyltransferase 2A): biochemical pActivity 4.9
- PMP22 (peripheral myelin protein 22): biochemical pActivity 4.57
- KDM4E (lysine demethylase 4E): biochemical pActivity 4.65
